regulation of MAPK cascade (GO:0043408)
Drosophila melanogaster, FlyEnrichr library GO Biological Process 2018

Set type: genes annotated to a Gene Ontology biological process

Genes (34):
- Pak (p21-activated kinase)
- Mos (Mos oncogene)
- Eph (Eph receptor tyrosine kinase)
- jeb (jelly belly)
- btl (breathless)
- Pak3 (Pak3)
- trbl (tribbles)
- tor (torso)
- daw (dawdle)
- Drl-2 (Derailed 2)
- CG10702 (uncharacterized protein)
- Mkp3 (Mitogen-activated protein kinase phosphatase 3)
- Egfr (Epidermal growth factor receptor)
- mav (maverick)
- scw (screw)
- Ras85D (Ras oncogene at 85D)
- mbt (mushroom bodies tiny)
- Nf-YB (Nuclear factor Y-box B)
- gbb (glass bottom boat)
- Alk (Anaplastic lymphoma kinase)
- dpp (decapentaplegic)
- myo (myoglianin)
- heix (heixuedian)
- RhoGAP5A (Rho GTPase activating protein at 5A)
- dnt (doughnut on 2)
- DopEcR (Dopamine/Ecdysteroid receptor)
- drl (derailed)
- Tie (Tie-like receptor tyrosine kinase)
- drk (downstream of receptor kinase)
- Pvr (PDGF- and VEGF-receptor related)
- Actbeta (Activin-beta)
- CG3277 (uncharacterized protein)
- Cad96Ca (Cadherin 96Ca)
- htl (heartless)
